# CHEMBL119841

Organism: Homo sapiens
Source: DSigDB
Evidence: PubChem bioassay activity

Targets (7):
- CYP1A2 (cytochrome P450 family 1 subfamily A member 2)
- CYP2C19 (cytochrome P450 family 2 subfamily C member 19): Potency 15.8489 uM
- CYP2D6 (cytochrome P450 family 2 subfamily D member 6 (gene/pseudogene)): Potency 15.8489 uM
- CLK4 (CDC like kinase 4): Potency 5.0119 uM; Potency 7.0795 uM; Potency 11.2202 uM
- VDR (vitamin D receptor): Potency 17.7828 uM
- CYP3A4 (cytochrome P450 family 3 subfamily A member 4): Potency 1.5849 uM
- RGS4 (regulator of G protein signaling 4)
